Wolfram syndrome 1
Homo sapiens, Rat Genome Database disease ontology annotations

An autosomal recessive disease that is characterized by diabetes mellitus, optic atrophy, and deafness as well as various other possible disorders and has material basis in autosomal recessive inheritance of homozygous or compound heterozygous mutation in the WFS1 gene on chromosome 4p16.1.

Identifier: DOID:0110629
Synonyms: diabetes mellitus AND insipidus with optic atrophy AND deafness; WFS1
Parent terms: is a autosomal recessive disease; is a Wolfram syndrome
Evidence codes: IAGP association of genotype and phenotype; ISS sequence or structural similarity

Genes annotated directly (1):
- WFS1 (wolframin ER transmembrane glycoprotein): IAGP from ClinVar; IAGP from OMIM; IAGP from ClinVar PMID:10521293; 37 more
